Organism: Danio rerio
Source: Gene Ontology annotations
Aspect: biological process
Evidence codes: IBA biological aspect of ancestor

Genes annotated directly (1):
- gdf15 (growth differentiation factor 15): involved in, IBA

GO term: reduction of food intake in response to dietary excess
An eating behavior process whereby detection of a dietary excess results in a decrease in intake of nutrients.
Identifier: GO:0002023
Parent terms: is a eating behavior; part of response to dietary excess
